nonsense-mediated decay complex
Canis lupus familiaris, Gene Ontology annotations

A highly conserved protein complex that recognises and elicits the rapid degradation of mRNAs in which an amino-acid codon has changed to a nonsense codon; occurs when the 3' end is not protected by a 3'-poly(A) tail; degradation proceeds in the 3' to 5' direction.

Identifier: GO:0170010
Synonyms: Upf complex
Parent terms: is a catalytic complex
Aspect: cellular component
Evidence codes: IEA electronic annotation

Genes annotated directly (1):
- SMG5 (SMG5 nonsense mediated mRNA decay factor): part of, IEA
